Organism: Homo sapiens
Source: Enrichr library Rare Diseases AutoRIF Gene Lists
Set type: genes associated with a disease
Resource: https://amp.pharm.mssm.edu/geneshot/

Genes (151):
AFM, AGRN, ALG1, ALG11, ALG12, ALG13, ALG14, ALG2, ALG3, ALG6, ALG8, ALG9, ASPN, ATP6AP1, ATP6V0A2, B3GALNT2, B4GALT1, BSCL2, C3, CACNA1A, CAPN3, CBLIF, CD14, CD24, CD4,
CD55, CD59, CDA, CHRNA1, CLU, COG1, COG2, COG3, COG4, COG5, COG6, COG7, COG8, COIL, CRB3, CRPPA, CTNS, DAD1, DAG1, DAP, DCN, DHDDS, DMD, DOLK, DPAGT1,
DPM1, DPM2, DPM3, DYSF, EGF, ERG, EXT1, EXT2, FAS, FGF2, FGG, FKRP, FKTN, GAA, GAL, GALE, GALT, GFPT1, GMPPB, GNE, GORAB, GPI, GPT, HP, ICAM1,
IGFBP3, IK, KCNC3, KIT, KY, LAMA2, LAMP1, LAMP2, LMAN1, LRP4, MAF, MAGT1, MAN1B1, MARCO, MGAT1, MGAT2, MMP2, MOGS, MPDU1, MPI, MUSK, NGLY1, NUS1, PDCD6, PGAP1,
PGAP2, PGAP3, PGM1, PGM3, PIGA, PIGG, PIGL, PIGM, PIGN, PIGO, PIGV, PIGW, PMM1, PMM2, POMGNT1, POMK, POMT1, POMT2, PTMS, PYCR1, REN, RFT1, RIN2, RPN2, RXYLT1,
SELENON, SLC16A1, SLC35A1, SLC35A2, SLC35C1, SLC39A8, SP1, SRD5A2, SRD5A3, SSR4, ST3GAL4, STT3A, STT3B, STX6, TALDO1, TF, THBS1, TMEM165, TRAPPC11, TRIM32, TRIO, TRPM2, TUSC3, VMA12, VMA22,
VWF

Gene set: Congenital disorders of glycosylation
